GO term: mitochondrial RNA processing
Species: Bos taurus
Database: Gene Ontology annotations
Description: The conversion of a primary RNA molecule transcribed from a mitochondrial genome into one or more mature RNA molecules; occurs in the mitochondrion.
Identifier: GO:0000963
Parent terms: is a RNA processing; is a mitochondrial gene expression; part of mitochondrial RNA metabolic process
Child terms with annotated genes: mitochondrial RNA 5'-end processing (3); mitochondrial RNA 3'-end processing (9); mitochondrial mRNA processing (3); mitochondrial tRNA processing (11); mitochondrial mRNA polyadenylation (3); mitochondrial polycistronic RNA processing (1)
Aspect: biological process
Evidence codes: IBA biological aspect of ancestor; IEA electronic annotation

Genes annotated directly (1):
- FASTKD5 (FAST kinase domains 5): involved in, IBA; IEA

Genes annotated directly: involved in, IBA (4):
- FASTK (Fas activated serine/threonine kinase)
- FASTKD2 (FAST kinase domains 2)
- FASTKD3 (FAST kinase domains 3)
- FASTKD4 (FASTK mitochondrial RNA regulator 4)

Further genes annotated to more specific terms (17):
- TRMT10C (tRNA methyltransferase 10C, mitochondrial RNase P subunit)
- ELAC2 (elaC ribonuclease Z 2)
- TRMT5 (tRNA methyltransferase 5)
- TRUB2 (TruB pseudouridine synthase family member 2)
- TRNT1 (tRNA nucleotidyl transferase 1)
- ANGEL2 (angel homolog 2)
- GTPBP3 (GTP binding protein 3, mitochondrial)
- MTPAP (mitochondrial poly(A) polymerase)
- RPUSD4 (RNA pseudouridine synthase D4)
- PNPT1 (polyribonucleotide nucleotidyltransferase 1)
- SUPV3L1 (Suv3 like RNA helicase)
- MTO1 (mitochondrial tRNA translation optimization 1)
- TRMU (tRNA mitochondrial 2-thiouridylase)
- TRIT1 (tRNA isopentenyltransferase 1)
- LRPPRC (leucine rich pentatricopeptide repeat containing)
- HSD17B10 (hydroxysteroid 17-beta dehydrogenase 10)
- ANGEL1 (angel homolog 1)
